Disease: trichostrongyloidiasis
Species: Homo sapiens
Database: Alliance of Genome Resources disease annotations
Description: A parasitic helminthiasis infectious disease that involves parasitic infection of animals and humans by nematodes of the superfamily Trichostrongyloidea.
Identifier: DOID:1255
Synonyms: trichostrongyloidiases
Parent terms: is a parasitic helminthiasis infectious disease; is a Strongylida Infections
Evidence codes: IEA electronic annotation

Associated genes (1):
- FOXP1 (forkhead box P1): marker via orthology, IEA based on Foxp1 (Rno)
